Organism: Mus musculus
Source: MSigDB 2026.2.Mm, GO biological process

Members (77):
- Arid5a (AT-rich interaction domain 5A)
- Azgp1 (alpha-2-glycoprotein 1, zinc)
- B2m (beta-2 microglobulin)
- Cd1d1 (CD1d1 antigen)
- Cd24a (CD24a antigen)
- Cd55 (CD55 molecule, decay accelerating factor for complement)
- Cd55b (CD55 molecule, decay accelerating factor for complement B)
- Cd7 (CD7 antigen)
- Cd81 (CD81 antigen)
- Cyrib (CYFIP related Rac1 interactor B)
- Dennd1b (DENN domain containing 1B)
- Fadd (Fas associated via death domain)
- Fbxo38 (F-box protein 38)
- Foxp3 (forkhead box P3)
- Fzd5 (frizzled class receptor 5)
- Gata3 (GATA binding protein 3)
- H2-D1 (histocompatibility 2, D region locus 1)
- H2-K1 (histocompatibility 2, K1, K region)
- H2-M1 (histocompatibility 2, M region locus 1)
- H2-M10.1 (histocompatibility 2, M region locus 10.1)
- H2-M11 (histocompatibility 2, M region locus 11)
- H2-M2 (histocompatibility 2, M region locus 2)
- H2-M3 (histocompatibility 2, M region locus 3)
- H2-M9 (histocompatibility 2, M region locus 9)
- H2-Q10 (histocompatibility 2, Q region locus 10)
- H2-Q6 (histocompatibility 2, Q region locus 6)
- H2-Q7 (histocompatibility 2, Q region locus 7)
- H2-T23 (histocompatibility 2, T region locus 23)
- H2-T24 (histocompatibility 2, T region locus 24)
- H2-T3 (histocompatibility 2, T region locus 3)
- H60b (histocompatibility 60b)
- H60c (histocompatibility 60c)
- Hspa8 (heat shock protein family A (Hsp70) member 8)
- Hspd1 (heat shock protein 1 (chaperonin))
- Ifng (interferon gamma)
- Il12a (interleukin 12a)
- Il12b (interleukin 12b)
- Il18 (interleukin 18)
- Il18r1 (interleukin 18 receptor 1)
- Il1b (interleukin 1 beta)
- Il1r1 (interleukin 1 receptor, type I)
- Il23a (interleukin 23, alpha subunit p19)
- Il4 (interleukin 4)
- Il6 (interleukin 6)
- Klhl22 (kelch-like 22)
- Malt1 (MALT1 paracaspase)
- Map3k7 (mitogen-activated protein kinase kinase kinase 7)
- Mr1 (major histocompatibility complex, class I-related)
- Nectin2 (nectin cell adhesion molecule 2)
- Nlrp3 (NLR family, pyrin domain containing 3)
- Nmu (neuromedin U)
- Nmur1 (neuromedin U receptor 1)
- P2rx7 (purinergic receptor P2X, ligand-gated ion channel, 7)
- Pnp (purine-nucleoside phosphorylase)
- Prkaa1 (protein kinase, AMP-activated, alpha 1 catalytic subunit)
- Prkcz (protein kinase C, zeta)
- Ptprc (protein tyrosine phosphatase receptor type C)
- Pvr (poliovirus receptor)
- Raet1d (retinoic acid early transcript delta)
- Raet1e (retinoic acid early transcript 1E)
- Rsad2 (radical S-adenosyl methionine domain containing 2)
- Sash3 (SAM and SH3 domain containing 3)
- Sectm1a (secreted and transmembrane 1A)
- Sectm1b (secreted and transmembrane 1B)
- Slamf1 (signaling lymphocytic activation molecule family member 1)
- Slc22a13 (solute carrier family 22 (organic cation transporter), member 13)
- Stx7 (syntaxin 7)
- Tap2 (transporter 2, ATP-binding cassette, sub-family B (MDR/TAP))
- Tbx21 (T-box 21)
- Tnfsf4 (tumor necrosis factor (ligand) superfamily, member 4)
- Traf2 (TNF receptor-associated factor 2)
- Traf6 (TNF receptor-associated factor 6)
- Ufl1 (UFM1 specific ligase 1)
- Xcl1 (chemokine (C motif) ligand 1)
- Ywhag (tyrosine 3-monooxygenase/tryptophan 5-monooxygenase activation protein, gamma polypeptide)
- Zbtb1 (zinc finger and BTB domain containing 1)
- Zp3 (zona pellucida glycoprotein 3)

Set: GOBP_POSITIVE_REGULATION_OF_T_CELL_MEDIATED_IMMUNITY
positive regulation of T cell mediated immunity
Exact source: GO:0002711
